Nautilia profundicola AmH: curated Gene Ontology annotations
Source: UniProt-GOA
Evidence codes: EXP inferred from experiment

homoserine O-acetyltransferase activity (molecular function, GO:0004414)
- metXA (Homoserine O-acetyltransferase): enables, EXP PMID:28581482
